intestinal type D enteroendocrine cell differentiation
Gallus gallus, Gene Ontology annotations

The process in which relatively unspecialized cells acquire specialized structural and/or functional features of an intestinal type D enteroendocrine cell. Intestinal type D enteroendocrine cells are found in the gastrointestinal tract and in the pancreas and secrete somatostatin.

Identifier: GO:7770025
Parent terms: is a enteroendocrine cell differentiation; is a neuroendocrine cell differentiation
Child terms with annotated genes: pancreatic D cell differentiation (1)
Aspect: biological process
Evidence codes: IEA electronic annotation

Genes annotated directly (1):
- ARX (aristaless related homeobox): involved in, IEA

Further genes annotated to more specific terms (1):
RFX6
